Organism: Homo sapiens
Source: Harmonizome dataset CTD Gene-Disease Associations
Set type: disease
Association: gene-disease associations by manual literature curation
Measurement: association by literature curation

Genes (12):
DDIT4, GDF15, BRCA1, PTGS2, DNAJA1, CHAF1B, CHAF1A, S100A12, HSPA14, CYP26B1, FANCG, GSS

Gene list: Mouth Diseases
Link: http://ctdbase.org/detail.go?type=disease&acc=MESH:D009059
